Organism: Homo sapiens
Source: miEAA, miRTarBase mature

microRNAs (26):
- hsa-miR-125b-2-3p
- hsa-miR-1288-5p
- hsa-miR-155-5p
- hsa-miR-296-5p
- hsa-miR-3714
- hsa-miR-3974
- hsa-miR-4293
- hsa-miR-4433a-3p
- hsa-miR-4457
- hsa-miR-4722-5p
- hsa-miR-4768-3p
- hsa-miR-4786-5p
- hsa-miR-513b-5p
- hsa-miR-624-3p
- hsa-miR-635
- hsa-miR-665
- hsa-miR-6724-5p
- hsa-miR-6773-5p
- hsa-miR-6774-5p
- hsa-miR-6808-5p
- hsa-miR-6840-3p
- hsa-miR-6849-3p
- hsa-miR-6893-5p
- hsa-miR-6894-5p
- hsa-miR-935
- hsa-miR-940

microRNA set: MTFMT
